# m-AAA complex

Organism: Canis lupus familiaris
Source: Gene Ontology annotations
Aspect: cellular component
Evidence codes: IBA biological aspect of ancestor; IEA electronic annotation

Protease complex of the mitochondrial inner membrane that is involved in mitochondrial protein turnover and in processing of proteins imported into mitochondria.

Genes annotated directly (2):
- SPG7 (SPG7 matrix AAA peptidase subunit, paraplegin): part of, IBA; IEA
- AFG3L2 (AFG3 like matrix AAA peptidase subunit 2): part of, IBA; IEA

Identifier: GO:0005745
Parent terms: is a inner mitochondrial membrane protein complex; is a peptidase complex
